T47D_BREAST
Homo sapiens, Harmonizome dataset CCLE Cell Line Proteomics

Breast Invasive Ductal Carcinoma cell line (Cancer Cell Line Encyclopedia)

Link: https://depmap.org/portal/cell_line/T47D_BREAST
Set type: cell line
Association: gene-cell line associations by differential expression of genes across cell lines
Measurement: protein expression by mass spectrometry

Genes (293):
CCDC127, TMEM67, UCK1, TJP1, ZSCAN26, DPY19L4, MAPK12, ZNF618, PLAUR, HDAC4, STK25, FLVCR1, MAD2L2, RNF145, SLC9A8, POLR2E, MAML1, MRTFA, ERN1, PRKCSH, GNAO1, TNFRSF10D, BCCIP, MINK1, SMARCD1,
N4BP1, ZFPM1, LSAMP, DHRS2, CCDC102A, TMCC2, MRPS28, DHRS9, SERPINB9, PDE4D, SLC25A26, AP1S2, SESN2, NEGR1, NELFE, PAICS, EZH1, WBP4, DUS3L, SCN11A, ZC3HAV1L, SOX6, TBP, TCEAL3, ELMO1,
TEAD1, KDM6B, ANXA8, UBL7, ATAD1, CUL7, EVC2, PPP1R12A, MAP4K4, GPRIN1, NEFM, DMAC2L, NHSL3, PTPN11, EIF5B, RPS6KA5, ABCC1, NIBAN2, MRPS7, PITHD1, ECM1, TRIM23, GPKOW, PAK6, HNRNPDL,
TRIP6, ENG, CUL4A, SDCBP, MSMO1, HABP2, TRIM33, TTC14, CACUL1, LUC7L, MITF, PUS10, SCNM1, NSUN7, LMTK2, ARHGAP21, TACC1, EIF2B4, MDM2, MED23, PSMA1, GFPT2, NR3C1, FMNL2, GRHL1,
COX7B, POR, DAXX, ZDHHC6, RPL7, PPID, PFKFB4, PDE4DIP, VSNL1, NLN, TFG, GBP2, SERPINI1, CENPL, TBPL1, MBNL1, P3H2, MISO1, RND3, ANAPC7, PROS1, ELF2, SYBU, ZBTB1, DHRS3,
FGF2, RPL23A, LZTS1, SZT2, EXOC7, CEP170B, PICK1, F3, NNMT, RBMS3, GPAM, BMPR2, APOO, DHDDS, BMPR1A, GRAMD1C, DPH5, RAB31, MICAL2, TOR4A, NR2F1, SDAD1, HLA-A, SNTA1, RAB3GAP2,
SLC23A2, C22orf39, CDC50A, PRPF4, NSMAF, PRSS23, PLEC, MYO6, PHF21A, G6PD, DTWD1, POLR2M, AHDC1, KLHL36, PPP2R5D, TDP1, PEX26, PTPRC, METTL8, PDP1, POLR3C, STEEP1, UBE2G1, NCOA5, ERLIN1,
TGM2, CA13, COG4, RBM26, LRRC7, SCARB1, SLC25A5, PGPEP1, DECR1, KXD1, KLF13, HIP1R, RO60, TNNC2, RBBP6, AMZ2, TNFAIP3, E4F1, BICD2, ZC3H14, SERPINC1, RABL3, PKHD1L1, ADAM17, PRDX3,
APOB, CDK1, GOLM1, ROR2, ZNF281, RC3H1, SERBP1, NHLRC3, DPYSL3, SERPINF1, TLK2, UTP11, KHDC4, ENTR1, CRYZ, ZBTB2, MFGE8, SNRPD3, DNM1L, RHOJ, MRPL39, SLBP, PTPRK, METTL26, RECQL,
VHL, RNF20, THAP4, SUCLA2, NECTIN3, KIAA1217, ATP5IF1, TRIM21, ARID5B, DNAJC6, INPP5D, AUH, CSTF1, TCP11L1, ARHGAP1, FAM89A, UQCC2, GSTM4, CPOX, MYLK, RNF146, SLC38A2, TAOK1, AKR1B1, SDF2,
MED22, PHKB, NAV2, SLC27A3, MIA2, NGDN, SLC39A1, GORASP2, PSMD10, RTN4, REV1, BRAT1, MGRN1, APBB1IP, ABCB7, CASP2, GNAS, FAM219A, PODXL, ARHGEF11, MAN2B2, TENM2, GTPBP8, SLC20A1, WDR82,
MAFK, COLGALT2, ANKRD28, USP38, CAVIN1, TRMT2A, PLCG2, NAA15, SLC30A6, BUB1, RNPC3, DVL1, UBAP1, QPRT, TAX1BP1, NRDC, NAT10, RFC1
